PRR34 (Homo sapiens): relations recorded in MSigDB transcription factor motif sets

PRR34 has its expression controlled by FOXA1; FOXA2; FOXC1; FOXD3; FOXF2; FOXI1; FOXJ1; FOXJ2; FOXL1; FOXO4; FOXQ1; GATA1; GATA3; LHX3; LMO2; MAZ; MEIS1; NF1; ONECUT1; PAX4; PBX1; POU1F1; POU2F1; PRRX2; VSX1.
PRR34 has its expression controlled by YY1.